vasculature development
Homo sapiens, miEAA, miRPathDB GO Biological process mature

microRNAs (99):
hsa-let-7a-5p, hsa-let-7c-5p, hsa-miR-101-3p, hsa-miR-106a-5p, hsa-miR-107, hsa-miR-124-3p, hsa-miR-1255a, hsa-miR-1255b-5p, hsa-miR-125a-5p, hsa-miR-125b-1-3p, hsa-miR-125b-5p, hsa-miR-126-3p, hsa-miR-127-3p, hsa-miR-1277-3p, hsa-miR-128-3p, hsa-miR-130a-3p, hsa-miR-133a-3p, hsa-miR-133b, hsa-miR-135b-5p, hsa-miR-138-5p, hsa-miR-140-5p, hsa-miR-141-3p, hsa-miR-143-3p, hsa-miR-144-3p, hsa-miR-145-5p,
hsa-miR-146a-5p, hsa-miR-1471, hsa-miR-148a-3p, hsa-miR-148b-3p, hsa-miR-152-3p, hsa-miR-155-3p, hsa-miR-155-5p, hsa-miR-17-3p, hsa-miR-181a-5p, hsa-miR-182-5p, hsa-miR-184, hsa-miR-185-5p, hsa-miR-18a-5p, hsa-miR-196a-5p, hsa-miR-196b-5p, hsa-miR-199a-3p, hsa-miR-199a-5p, hsa-miR-199b-5p, hsa-miR-19a-3p, hsa-miR-19b-3p, hsa-miR-200a-3p, hsa-miR-200b-3p, hsa-miR-200c-3p, hsa-miR-203a-3p, hsa-miR-203a-5p,
hsa-miR-204-5p, hsa-miR-205-5p, hsa-miR-206, hsa-miR-21-5p, hsa-miR-210-3p, hsa-miR-211-5p, hsa-miR-212-3p, hsa-miR-214-3p, hsa-miR-218-5p, hsa-miR-22-3p, hsa-miR-221-3p, hsa-miR-223-3p, hsa-miR-26a-5p, hsa-miR-27a-3p, hsa-miR-27b-3p, hsa-miR-296-5p, hsa-miR-29a-3p, hsa-miR-29b-1-5p, hsa-miR-29b-3p, hsa-miR-29c-3p, hsa-miR-300, hsa-miR-30a-3p, hsa-miR-30a-5p, hsa-miR-30b-5p, hsa-miR-30c-5p,
hsa-miR-31-3p, hsa-miR-326, hsa-miR-335-5p, hsa-miR-34a-5p, hsa-miR-381-3p, hsa-miR-422a, hsa-miR-429, hsa-miR-4418, hsa-miR-451a, hsa-miR-4666a-3p, hsa-miR-4667-5p, hsa-miR-4700-5p, hsa-miR-490-5p, hsa-miR-495-3p, hsa-miR-509-3-5p, hsa-miR-509-5p, hsa-miR-561-5p, hsa-miR-590-5p, hsa-miR-8089, hsa-miR-892b, hsa-miR-9-5p, hsa-miR-92a-1-5p, hsa-miR-96-5p, hsa-miR-98-5p
